Term: mesothelium
Species: Homo sapiens
Database: TISSUES (Jensen lab), knowledge channel; confidence from 1 to 5
Description: The layer of flat cells, derived from the mesoderm, that line the coelom or body cavity of the embryo. In the adult, it forms the simple squamous epithelium that covers all true serous membranes (peritoneum, pericardium, pleura).
Identifier: BTO:0002422
Parent terms: is a squamous epithelium; part of coelom
Aspect: BrendaTissueOBO

Genes annotated directly (2):
- FADS2 (fatty acid desaturase 2): confidence 4, UniProtKB-RC
- KRT7 (keratin 7): confidence 4, UniProtKB-RC
